HSPE1 (Homo sapiens): relations recorded in MSigDB transcription factor motif sets

HSPE1 has its expression controlled by CREB1; ESRRA; FOXN1; HNF4A; HSF1; MAZ; MYC; MYCN; NFIL3; NR2F2; NRF1; PITX2; RORA; SF1; SP1; STAT1.